Organism: Dictyostelium discoideum
Source: Gene Ontology annotations
Aspect: molecular function
Evidence codes: IBA biological aspect of ancestor; IEA electronic annotation; ISS sequence or structural similarity

Genes annotated directly (5):
- aco2 (aconitase, mitochondrial): enables, IEA; IBA
- DDB_G0280411 (hypothetical protein): enables, IEA; IBA
- dph1 (diphthamide biosynthesis protein 1): enables, ISS
- dph2 (diphthamide biosynthesis protein 2): enables, ISS
- sdhB (complex II, iron-sulfur protein subunit): enables, ISS

Genes annotated directly: enables, IEA (8):
- nubp1 (nucleotide binding protein 1)
- DDB_G0288255 (hypothetical protein)
- nubp2 (nucleotide binding protein 2)
- ndufv1 (NADH dehydrogenase ubiquinone flavoprotein 1)
- mocs1 (molybdenum cofactor synthesis 1)
- DDB_G0287079 (hypothetical protein)
- ndufs7 (NADH dehydrogenase Fe-S protein 7)
- ndufs8 (NADH dehydrogenase Fe-S protein 8)

Genes annotated directly: enables, IBA (4):
nubpl nfu1 aco1 DDB_G0284809

GO term: 4 iron, 4 sulfur cluster binding
Binding to a 4 iron, 4 sulfur (4Fe-4S) cluster; this cluster consists of four iron atoms, with the inorganic sulfur atoms found between the irons and acting as bridging ligands.
Identifier: GO:0051539
Synonyms: 4 Fe 4 S cluster binding; 4 iron, 4 sulphur cluster binding; 4Fe-4S cluster binding; iron-sulfur cluster 4Fe-4S binding; iron-sulphur cluster 4Fe-4S binding; tetrairon tetrasulfide cluster binding
Parent terms: is a iron-sulfur cluster binding
